Factor: RERE (arginine-glutamic acid dipeptide repeats) (part 1 of 2)
Species: Homo sapiens
Database: GTRD 20.06
Method: at least one ChIP-seq meta-cluster of the factor in the promoter, -1000 to +100 bp from the transcription start site

Bound genes (5321):
RYK, RWDD3, ZNF782, DBR1, HCG25, LRRD1, EPS8, CFAP65-AS1, COQ4, LINC01586, CREBZF, AXL, ABCC5, LDB1, RGS3, SNORD43, ZNF501, PCK2, H2AC15, AHI1-DT, THBS1, ING2, DTL, UBA52, MSTO1,
GSTCD, MDM2, POU2AF1, CAPZA2, RAB26, SNTG1, ENSG00000120709, NEURL4, RANBP10, SNAP47, BTF3L4, PARP9, ANAPC2, DHX30, ZNF319, TCFL5, KICS2, SLC4A2, MRPS23, NAE1, MYDGF, WBP4, UBA5, AC068675.1, GFPT1,
B4GALT3, KPNB1, NPC1L1, LRSAM1, PPP1R10, CCDC24, DLC1, SLC38A2, MELK, ENSG00000248740, MCM4, LOC101928565, ENSG00000274874, RFX1, DDX1, GINM1, ENSG00000228327, POLR1H, ZNF503-AS2, AL356652.1, DSCC1, HOXA4, SNORD46, MATK, FMNL3,
ZNF692-DT, MPZL1, CFAP418, SEC62, ASNSD1, CIDECP1, BAP1, C11orf68, BPIFB2, TLE4, CEMIP, DLGAP4-AS1, DYNLT2B, FRG1HP, PXMP2, PSMG3, BLOC1S1, MTHFR, GLUL, YPEL3-DT, ANXA2, DBIL5P, SNRPG, AL589990.1, AL353747.2,
AC004817.3, LOC124904154, KDM1A, ENSG00000279901, VTRNA1-1, ITGA6, NR2C1, IER2, MBD5, PARL, PPP3CA, MAP3K1, ENSG00000254678, ENSG00000255835, C15orf61, EIF3J-DT, PPP6C, COPS8, MFAP3, UGT2A3, TVP23C-CDRT4, R3HCC1L, AURKB, MRPL20-AS1, JAKMIP1,
FARSA, ZBTB43, AC084871.1, AC055717.2, LINC01775, DRG1, ENSG00000254929, CPPED1, AC123595.2, CEPT1, SLC9A5, TMEM37, IQCH-AS1, PANK2, HDLBP, PPP4R3B, ENSG00000224093, GOLGA8A, GLS, VPS29, ZNF276, BLTP3B-DT, RNA5SP283, PSMA6, ASPH,
CETN3-AS1, STAM2, TRIM74, RPL37A, ADGRA3, RFX3, LEPR, RHBDF2, Y_RNA, MAP2K3, NUP50-DT, C8orf76, SUGP2, NEDD4L, FANCA, MAMDC2, ENKD1, CEP68, MAPRE2, STX10, EMC1-AS1, ALAS1, CSNK1A1, ENSG00000281162, VPS18,
USP42, TMEM220, PSMA2, PHOSPHO2, AC009093.4, SRARP, ENSG00000170919, CYP27A1, MNT, GEMIN7, PHF12, CLU, AGK, NUDC, NKAIN4, RPS28, NRL, KCNB1, SLC7A6OS, STX6, HIVEP2, RN7SL684P, EME1, ENSG00000265758, GPAA1,
WRNIP1, COL9A2, NXF1, SMIM19, NRDE2, C2CD4A, POLE, SUMF2, SNORD45C, SNRPE, KPNA1, SACK1G, SMIM10L1, LINC03065, ENSG00000232874, ZER1, SNORD13, SMAD4, NBR1, UBE3C, FNIP1, RICTOR, ENSG00000215483, PDS5A, PSD2-AS1,
TRUB2, MRPS27, ELOVL6, SSC4D, MISFA, MINDY2, PANX1, NDUFAF1, SCN4A, SNHG17, ZNF700, MCRIP2, PPP1R15B, HNF1A, TTC14, EMC7, POLR2I, ADPRM, ENSG00000206417, SIRT6, GPN3, PSMG3-AS1, CDK18, BCAR3, COX10,
ENSG00000230647, RACK1, COX19, ANGEL2, ZNF200, SDE2, ZNF296, SSBP3, GORASP2, ZNF425, CPD, DENND1A, CTDSPL2, AL117332.1, SNORD95, RNF144B, ZNF473, ENSG00000268061, KANSL1, ENSG00000281501, D2HGDH, SNRPB2, ENSG00000234678, TCF25, TRIP13,
PPP1CC, ENSG00000250644, AL034428.1, SUN3, MASP1, SRRT, ANKRD39, AL109923.1, LIN54, PTPRN, UBXN6, INPP5A, TEP1, HDDC3, AK3, HACD2, DNAJB9, SSTR5-AS1, ENSG00000272645, HACL2, DCP2, FAM21EP, SNRPD2, SH3BP2, HAGH,
RNU2-63P, LRRC61, SAFB2, BMF, RBMS1, UBE2F-SCLY, FAM187A, JDP2, IDE, API5, MYL5, ENSG00000272662, AMZ2P1, ENSG00000251164, LRP11, ENSG00000243225, ENSG00000261423, HNRNPK, RC3H1-DT, CRLS1, SEMA4B, INPP5B, SOCS6, VKORC1, HEXIM1,
UNKL-AS1, RAD1, RPS27L, KNL1, ADH4, ENSG00000272679, GPALPP1, DUS1L, NRF1, RAB4A-AS1, TMEM150A, ARPC2, ENSG00000231188, ABCA17P, FAM43A, ETV4, ENSG00000260735, FOXD3, HMGN3, PTGES2, ENSG00000255585, MCL1, PDSS2, ZNF444, MYCBP,
SCO1, ATP5PD, CFDP1, UBXN2B, ENSG00000276784, TMEM59L, LOC112267969, AL662844.4, SPSB3, TCHP, AC007780.1, PRKD3, AC124067.4, AFG3L2, SYNGR2, SLC25A40, ENSG00000269921, COMMD6, ABT1, ATRAID, MYL6B, LOXL4, MIR3928, ARHGEF12, TTR,
ENSG00000261717, KBTBD6, AC009087.1, CRLF3, SRCAP, AC019131.1, ZMYM1, ENSG00000253552, MCU, ESYT2, ALG1L1P, ETNK1-DT, NUP153, SPAG16, LOC100128362, TSKU-AS1, SMIM29, NOL9, TYK2, INHA, SMPD2, ACYP2, UBE2D3, CTDNEP1, RAB17,
AC079447.1, MKNK2, ENSG00000279140, PPP4R3B-DT, MANSC1, KCTD14, CARHSP1-DT, ENSG00000260927, CYP2W1, ACADSB, ENSG00000197912, ZNF696, UNKL, IL5, AC087239.1, GOLGA2, STT3B, ATP5MC3, GAK, NDUFAB1, AL627171.1, SHPK, TMEM250, AC016405.2, AJ009632.2,
SNAP25-AS1, ENSG00000203804, RNU5D-1, FOXO3, COQ8B, CFAP298, ERLEC1, MIX23, PPP2R2A, COASY, CCDC18, POGZ, ZNF891, HHATL-AS1, MBNL1, SERPINB1, SRSF2, EZH2, HSP90AA1, HMGCL, PXT1, ENSG00000275395, ENPP3, AL360270.3, PECR,
TPT1, WDR70, LINC00863, COQ9, DCTPP1, C4BPB, SORBS3, METTL15, CHMP2B, GUSB, PGBD5, MRM1, AC145207.7, FTL, ENSG00000231160, EIF4E2, RPS6KA5, RNU4ATAC, EP400P1, MIR6081, LINC01547, YAP1, VPS72, ENSG00000255992, TNFAIP3,
WWTR1-AS1, SNRPA, METTL2A, NPLOC4, RIPK2, STXBP1, AKAP8L, ATP6V1E1, THTPA, NCOA2, FGF14, MIR4673, SLC25A25, PTTG1IP, PSMA5, RAB10, MINCR, MAN2C1, MOB4, TINAGL1, MED12L, AC245052.1, H2AC17, CEBPA-DT, USPL1,
AL139412.1, ZNF10, ENSG00000282870, ARF6, FBXO4, ZDHHC18, INO80B, LINC01549, RCHY1, LOC124900322, AL358115.1, SH3GL1, NFRKB, VIRMA-DT, KLF10, ZNF606, MCEE, SFT2D1, VRTN, TVP23B, RAB14, CHPF, ENSG00000144455, BRD1, ENSG00000280139,
ADAT1, NEDD1, H2BC17, RBBP6, SYBU, ENSG00000261067, ASAP2, VRK2, ENSG00000263212, EZR, REV3L, HS3ST2, DLGAP4, CTXN2, CRELD1, RRAGC-DT, ACSF3, SLC43A1, ZCCHC2, FBLN1, SCO2, HTR5A, SAMD15, SOD2, SRC,
TCTA, HMSD, GSPT1, COX16, ENSG00000225138, ENC1, DPY30, TOMM22, AL080276.2, ZFAND3-DT, JOSD1, STX18, MRPS35, ATG4C, SNHG16, B4GALT7, HIBADH, ZNF148, CLIP1, PDLIM5, MANF, DNAAF9, ENSG00000274259, MUTYH, SLC25A13,
RALGDS, PRMT2IP, GINS3, AP003128.1, DRC10, MARCHF6-DT, MAPK6, HCG15, REPS1, CSNK1G3, NAT8, LRRC59, ATP1B1, NOMO3, ENSG00000272663, RWDD3-DT, CGRRF1, SPCS1, GNG5, SERPIND1, SLC38A4-AS1, PCTP, GUK1, PPAT, KDM7A,
SAXO4, KANSL1-AS1, SEC14L5, LINC01409, PLAAT5, SURF6, MEIS2, SSUH2, LINC02280, ALB, METTL21A, KLHL11, NUBPL, CNBD2, CDC16, USE1, ZNF706, SLMAP, SEC24C, C5, MASTL, LINC00862, AL360268.1, ACSS2, HYAL1,
UGT2B11-AS1, PNKP, PPME1, NDUFAF6, AGAP1-IT1, FZD3, PSMC6, SSNA1, SERP1, FBXO21, ZNF491, ABHD12, ENSG00000213160, REV1, ENSG00000262879, MCM8-AS1, ENSG00000215878, FLOT1, LOC102723834, NUTM2A-AS1, PSMA1, ZNRD2, MAB21L3, GOSR1, ZNF646,
IGFALS, NECTIN2, TMEM131, ENSG00000196295, EFTUD2, LINC-PINT, MARCHF4, USP10, ARL8B, ZNF48, NADK2, ENSG00000248275, AC022509.4, CCDC40, BOLA3, RNU6-745P, NSA2, ARPC4-TTLL3, PYURF, CUX1, CFAP97, SARAF, ENSG00000261485, SCNN1D, XXYLT1,
ENSG00000279021, SPOUT1, PIEZO1, ENSG00000230570, RTN4, NODAL, TRMT5, VWC2L, ZFP37, MARCHF2, CSNK1D, AP001432.1, PLOD2, EGOT, SLC25A51, COMMD1, TEDC1, LINC02777, RNU5E-1, AC074044.1, UGT2B4, MAPK11, RCN1, TMEM25, EXOSC4,
WDR77, ABCA4, RMP64, SPRYD7, AL157400.3, ARHGAP45, GSTO1, CEBPA, SCAND1, PPM1D, MED13, SLC20A2, COG8, QTGAL, ZMPSTE24, MAFK, RAP2A, PSMD5, SLC35B4, STOML2, NUCLEOLIN, MEF2D, GPATCH3, DENND4C, NDUFA7,
SPCS2, SCUBE1, SNRNP35, ZNF600, PHF8, FZD4-DT, SH3BP1, RNF34, AKAP1-DT, WTAP, TPPP, TAF1C, ENSG00000275294, EIF3B, RBM15B, THADA, SELENOOLP, ENTPD1-AS1, ELF3, ENSG00000273154, ENSG00000256377, ZNF490, FLVCR2, BTG3, ZBED8L,
PIGO-AS1, SLIRP, LINC00957, BCCIP, TP53TG5, CISD3, SLC38A12, CD63, ENSG00000258017, KRTAP3-1, LOC100996437, TRMU, NAP1L4, FGD4, XRCC4, SCMH1-DT, LINC01484, ACY1, CTNNA1, MXRA7, CMBL, DHRS3, SANBR, SPNS1, PKN2,
ATAD3B, ENSG00000253695, ABCC11, IBA57-DT, PNRC2, MIR5091, UBP1, MFF-DT, LOC642474, HNF4A, BCL2L13, PHF21A, NQO1-DT, EXOC3L4, PKIG, RPL31, WNK4, RNF43, ARL2-SNX15, FKBP9, XRRA1, MRPL2, KPNA2, UBR4, AGFG1,
ST13, SLC9B2, CENPL, SMARCAL1, ENSG00000283208, IGF2BP2, SFSWAP, MYCBP2, GNL3, ABCC6, PDRG1, KLF6, TNFRSF10C, SLC7A11, ARHGAP5, PRCD, ARRDC3, MTFR2, CYB561D1, ENSG00000230695, CTDSP1, INO80E, CAMTA2, NUB1, ANO6,
PGS1, KIAA1586, ENSG00000218617, ENSG00000240790, CHEK1, TMPPE, USP38, MGAT2, MIR5188, TJP1, AC133550.3, NPSR1-AS1, ZFAND2B, ENSG00000255104, AC073263.2, KANSL3, ENSG00000227236, VGF, HNRNPF, SNRPD3, ENSG00000255517, FNDC3B, CBLC, LRRC37A5P, RAP1GAP,
PFN4, GSTA4, NQO2-AS1, AC005342.1, LINC00680, ENSG00000105793, H1-0, ASPSCR1, TRAPPC13, DNAJC25-GNG10, CDK2AP1, MED20, SUPT4H1, MRPS31P5, ENSG00000268858, RSF1, LMNTD2, PGGT1B, KLB, ZNRF2, APOC2, PNLIPRP2, SHLD3, C2CD5, PHF13,
HERC3, WARS1, AHNAK, ENSG00000253320, TRIM33, H2AC8, PRH1, CYGB, RNASEH1-DT, ENSG00000223398, TFB2M, ATF6-DT, MSRB1, SLC1A4, DCAF7, VAMP8, TVP23C, LINC02275, PDXK, ABHD14B, LOC100505985, CCNYL1, ENSG00000267084, TCF7L2, PAWR,
ZBTB4, RABGGTA, NUP50, BBS5, NEU1, Z94721.1, RER1, RCOR3, PTP4A2, ABHD14A, EIF2B5, ENSG00000280161, ZNF524, TRAM2-AS1, CORO7, UBQLN1-AS1, RARS2, SGF29, RHOC, NDUFC1, KLC4, GRHPR, FUT5, CISD1, TRMT44,
ENSG00000272273, THUMPD3-AS1, PSMG4, CDIPTOSP, OPA1, GPC6, PARP1, LNP1, BNIP3, CHMP1B, NFE2L2, ZNF605, ARHGEF7, BIN1, SNF8, ENSG00000167774, WBP1, CREBL2, AKAP1, NR1I3, TSLIG1, SCG3, ETNK1, KPNB1-DT, CAPG,
ENSG00000267036, BCKDHA, PSMD3, SRSF10, ADCY10, HPS4, PGP, AC025766.1, YIPF6, ZNF564, PFN2, MTAP, RGS2, ENSG00000256206, ENSG00000259319, SESN2, TCAF1, ZNF786, SLC29A3, MICAL2, MPDU1, ENSG00000263884, POMK, ENSG00000124224, KCTD5,
USP22, HSD11B1L, HEBP2, RTL10, HADHA, SLC25A12, PRR5, FSD1L, DUT, STEAP1, SCAP, AC093620.1, AC068580.1, AC098934.4, SERINC5, BRIX1, RING1, TIGD1, ENSG00000262304, SPAG4, MTTP, PRMT5, WDR37, NLRC5, BZW1,
AL008635.1, CHPT1, ENSG00000265028, RNU6-599P, RPRD1B, PACSIN2, BTK, DOCK4, GATC, RABGGTB, ENSG00000263934, ATG4B, CCDC86, ALDH3A1, ERI1, PCED1A, CHMP6, ZMYND11, ENSG00000276087, MOSPD2, SMPD1, ACSM3, ORC3, IL1R1, SH2D6,
ITGB5, PSMD6, PSD4, ZNF670-ZNF695, YARS1, TLNRD1, MOGAT3, AC069185.1, HS1BP3, ENSG00000268186, ERH, ENSG00000203546, ZDHHC3, TEKT1, SLTM, ENTPD7, ZC3H10, NLRC4, CCDC146, ZSWIM7, SAR1B, UBE2Q1, HEG1, MXI1, ENSG00000257800,
ENSG00000259467, AC124861.1, TTC33, ENSG00000269038, PLOD3, DOK6, NHEJ1, DIDO1, MTDH, LSM4, EDRF1, ENSG00000280194, NUS1, ZNF451, UBIAD1, TIMM10B, ARRB1, NSUN2, LMCD1, RPL23, SECTM1, H2AC6, GNB1-DT, PCSK1, PCF11,
NUP93, PHPT1, IGF2BP3, XKR9, ENSG00000220804, ZDHHC4, NFKBIZ, ANKRD37, SMG1P3, SOX6, BPHL, MDK, DEXI, ALDH1B1, TMEM237, DMAC2, CYB5A, BAMBI, HINT1, GNA11, ENSG00000255439, ENSG00000283299, TOM1, ALG13, ENSG00000234494,
MAPK9, MIR4754, NDUFS3, TPGS1, ERRFI1, ENSG00000258924, YEATS4, FARP2, TARS3, ENSG00000273734, ENSG00000258728, BSG, STK16, RN7SL363P, ENSG00000280331, ZNF45, ENSG00000228144, NEK9, ASAP3, ALG14, RNVU1-15, DDX19A, ERMP1, LINC02015, ZGPAT,
SLC9A1, PRPSAP1, DHDDS, SSBP1, ZNF609, UTS2B, C8orf33, FBXO45, EFL1, ENSG00000230555, PPP1R35, DDX46, ELOVL2-AS1, DUSP28, IFT56, NOTUM, TIRAP, KANK4, AP5M1, H4C2, RPL6, RPL11, SULT1A1, LOC105371773, ITIH1,
MYOM3, TDRKH-AS1, AC034102.3, AC013565.3, DPH1, HNRNPU, PDE4A, PPIG, ABITRAM, KCTD8, AC010327.5, TMEM126A, Metazoa_SRP, POFUT1, ENSG00000238290, TSTD2, LTO1, AGBL5-AS1, RMND1, TMEM181, MIR7-3, PBX3, DEPP1, MATCAP2, TAF4,
FITM2, ZNF554, NAGA, PTCD3, CDV3, MRPS31, CDKL3, AL132712.1, GABPA, RBBP4, MIR6864, IL4I1, NUDT7, ATM, NR1H3, TMEM41A, NEU4, CASP4, IKZF3, NUP214, JADE1, AP002761.4, PRKCZ, SPRY1, DOCK6,
E2F3, ENSG00000182057, HSPB1, DBI, HBP1, RWDD2A, SCARB1, NOP53, CISD2, NAA40, DRC8, VEZT, PTAR1, ENSG00000261514, AL160035.1, FAAH, DNAJC16, CCNC, SF1, TANGO6, FOXN3, PPP1R12C, REL, TBCD, TUBG2,
RNU5F-1, COPS6, LINC02166, JMJD1C, DENND10, PDK2, PFAS, TM4SF19-AS1, DR1, ENSG00000228288, ENSG00000277830, ENSG00000260170, ANKRD65, ZFHX2, TOB2, ELMOD2, SLX9, OSER1, MARCHF6, PRKD3-DT, AC010205.1, MRPL46, AL357033.3, ACKR2, ENSG00000224157,
ENSG00000262633, CNOT11, CNTD1, ACADS, ZNF253, AL160408.2, R3HCC1, RPL36, DEPDC5, SLC25A6, ECI2, AC090527.3, INO80, IL1RN, ENSG00000262801, FOXA2, TIMM21, ENSG00000236591, ENSG00000259579, ENSG00000275944, NBEAL2, SPATS2, ZNF593, TNS1, GALT,
ORC4, VPS26C, DHRS4L2, SEC23A, AC020765.2, ENSG00000260782, LINC03100, AHI1, ENSG00000258311, SH3GLB1, PPIL2, CDC42, SLC25A26, ARSB, CHAMP1, ZNF572, SESTD1, PEX6, PALM, LOC107984948, PPCS, CHD1, KCNK12, TEAD1, ANKRD36,
SWI5, PRCC, FAHD1, LINC02980, BFAR, LINC00870, RNU6-316P, POLR3C, EEF1D, PPARGC1A, KANTR, NDRG1, RPH3AL, IL6R, JRK, CHCHD2, ACOT2, TMEM51-AS1, ENSG00000261071, C17orf75, PALS1, CYB5R4, SYN1, DNLZ, C6orf47,
PRLR, RNVU1-28, ALDOC, TLCD1, GCC2-AS1, TMEM170A, ENSG00000252192, RMI1, HEATR5A, MTHFD2, SERPINA11, WASHC2FP, NDUFAF3, RMP24, METAP1D, SND1, GLRA1, ENSG00000272853, ENSG00000275198, ITGB2, ENSG00000272677, HMOX1, ZBTB25, OSGIN2, POLR3G,
SCRT1, ASPHD1, TADA2A, ENSG00000215158, ENSG00000273432, CDC42EP4, CASC3, DOK4, TNKS2, ENSG00000224467, RNF130, TTLL4, SUGCT, FOXN3-AS1, ENSG00000272980, COA6, LDHA, ARMH3, DDX11L5, FBLL1, WASHC2C, HS1BP3-IT1, CLN5, EVA1A-AS, HSF4,
ZFP91, PBRM1, CLPP, UBC, ENSG00000251685, P2RX6, RHOF, MAP2K2, LPXN, CYREN, LGALS1, ECE2, BLOC1S4, OLA1, MEIS1, LINC01962, PFDN1, CALR, SRRM2-AS1, CENPN, NPHP3-ACAD11, ALG5, DCPH1, SRGAP1, ALG8,
PURB, FMC1-LUC7L2, PPFIA3, SAV1, ITFG2, AFP, LEAP2, PLEKHO2, VRK3, RCL1, SYN3, HCG18, OSBPL11, OGDHL, IGHMBP2, NFKB2, NAA60, AL050320.1, KRT18, AP002478.2, HARBI1, NCBP2, DNAJC25, STIP1, DENND5B-AS1,
BCL6, WWC1, JPX, ADGRG6, HNRNPDL, MIR4727, ALYREF, TMEM214, PIGU, RPS11, MYO5C, AL731684.1, U91324.1, CAMLG, BICD2, PPCDC, RPL41, LOC101927609, ARL2, ABI2, RERE, FNTA, DGLUCY, SCGN, ENSG00000223725,
WDR18, GFM1, DHRS4-AS1, TOR4A, C19orf12, C2CD3, AK2, SOX9, PRRC2C, ITGB1-DT, USP43, PKP4, NKPD1, NCOA3, STARD13, ZNF341-AS1, CYP2R1, DNMT3A, AC068888.2, CCN2, ZFPM1, ENSG00000223745, EXOSC7, SETD9, OSBP2,
TEAD4, ST3GAL1, PLD1, ADAMTS17, AC004241.4, MCF2L, ZNF775, ENSG00000278953, CIAO2A, SEC31A, MAPK8IP2, ATP5F1B, SIRAL2, OSGIN1, CAPRIN1, ENSG00000233396, DSP-AS1, LINC00242, SNORD118, CWC25, AGO3, LRRC37A3, FHL1P1, LOC388282, ENSG00000267179,
AC106028.2, ENSG00000247317, LOC100289230, CDK5RAP1, ASXL1, COPB1, SRSF11, POLR2M, CCNL2, NSUN5, CAMK2N1, EPG5, ENSG00000212127, KDM1B, RTEL1-TNFRSF6B, KRAS, PRORSD1P, SLC38A3, BOLA3-DT, IFITM3, ROMO1, ATP7B, PLAG1, TMEM39A, GPR35,
ARID1A, SEPTIN9, RASSF4, ACSL1, B4GALT1, TRABD2B, ILK, CD22, ZNF767P, TMEM72, ATAD2, AC134772.1, DELE1, KIF11, TCEA2, UBAP2L, PIKFYVE, EFNA1, SNX30, ELOVL3, GLB1, FDXACB1, FABP5P3, ENSG00000213204, SIVA1,
AC078846.1, RFC1, ENSG00000279584, ENSG00000260742, C1orf174, TRDMT1, SRGAP2C, OGT, LOC105377261, FBXO36, DCUN1D4, AZIN1, GNE, KHSRP, CCDC122, SLC38A2-AS1, CALD1, VPS51, GTF2I, EIF6, AEN, PNPT1, HSPA1A, TBL1X, SERPINF2,
OSGEPL1-AS1, TRIM50, SLC26A1, HSPA8, SCAT8, KIF16B, RANGAP1, C2orf76, CALM1, RPL36A, EFCAB13, SH3YL1, CHCT1, LZTR1, NKIRAS2, SCLY, CNNM2, C4orf36, ENSG00000255921, ATF5, SFT2D2, ALKBH1, SULT2A1, AJUBA, SLK,
ELP1, AC104662.2, TCF7, HSD17B4, ZNF250, NUP35, TMEM198, EBAG9, AASDH, ENSG00000270604, PPP1R13B, SORL1, XTBD1, SLC35B1, AC111149.2, COA1, CCND1, KDM5A, LINC03143, ANKRD36C, LOC100507250, FAM3B, F10, ARHGEF10L, RAD50,
CASP9, AC068724.1, RFFL, FBXO34-AS1, GCAT, TLE6, LOC124900275, PIH1D1, ENSG00000262772, ZNF19, ST3GAL6, AL355803.1, AP001178.1, GLTPD2, CFAP96, LRMDA, H2AZ1, PRIMPOL, ENSG00000178882, NDOR1, ZKSCAN8, PPM1N, CNST, EPS8L3, HP,
TATDN3, ELOVL2, SNX3, LRRCC1, SNAPC4, NMRAL1, AL357314.1, GPR78, MBD6, PLK4, MOGAT2, RIC8A, AL513211.1, ENSG00000244167, AC005696.1, NIP7, GET1, SMIM7, MIR1538, DUSP22, RMND5A, TTC17, SMG1P1, RBM18, TAF13,
RAB11A, ITIH2, VPS33A, RRAGA, PEG10, MAGI2-AS3, LDLRAD4, MRPL27, VWCE, IRF2BPL, WDR81, TEN1-CDK3, KLHL24, COPS2, INTS6, AL049780.2, TMA16, AC009133.4, SMIM26, ENSG00000282988, PLOD1, NPM1, TMEM123, NQO2, SORBS2,
AL157400.5, GGA2, LIMD1, POLR2K, RN7SL346P, ETV5, SNORD3J, CHCHD7, PPP2CB, CPB2-AS1, TBCB, ENSG00000247844, DNAI1, LOC124900476, ENSG00000260233, OTUD6B, MAG, SFR1, PIM3, IL17RB, ESPN, CASTOR3P, NELFA, MPG, DCLRE1C,
LOC124904072, NDUFAF7, MEX3C, RARA, RAP2B, TTLL13, NCKAP5L, SKOR1-AS1, DCAF6, MIR194-2HG, SPATA2L, ETNK2, U2SURP-AS1, FAM162A, THAP9-AS1, GOLGA5, ANAPC4, SOCS2, PARN, DNAH14, FAM107B, AC137630.3, CEP20, UBXN2A, EXT1,
RPL21P43, DDIT4-AS1, MCM8, SRCIN1, FANCD2, ENSG00000230438, LCOR, EEPD1, CENPU, ENSG00000271430, TRIP4, TRIM35, PCSK9, ASF1B, MIR219A1, NAA20, CACNG2, KCTD18, PMS2, ENSG00000181135, MIR375, ODC1, MRPS2, SGTA, MEMO1,
NOM1, F7, AC079305.3, TMEM141, C1orf105, POLDIP3, RPS27A, RNF220, AC004233.1, ZBTB10, E4F1, AC092120.1, TCF19, DPP9, SELENOH, HBZP1, ENSG00000225760, MIPEPP3, RNU4-1, LOH12CR2, LSM1, TEX264, USP2, RAB22A, ASTE1,
SH2D4A, ZNF783, MRPL44, NOP10, ENOPH1, SMARCD2, ESD, PMP22, NCOA4, YWHAG, KRI1, FBXW5, SCAMP5, OTULIN-DT, ENSG00000231988, VPS13B, PPT2, HNRNPLL, SF3A3, ENY2, PPT1, FOXA1, AC091979.2, GAPVD1, CLMN,
LRRC37B, CST3, TNRC18, ENSG00000115239, PIK3CA, AL158152.2, ENSG00000267676, GLB1L, ENSG00000228274, FIZ1, EEF1A1P23, RBPJ, FKBP1A, NUDT9, CEP83-DT, MRPL38, ENSG00000228201, ANAPC16, UGP2, SLC4A7, GPR6, SEC22C, GFM2, PLPPR1, BOD1L1,
WDR53, BLOC1S5, TRPC4AP, ESYT3, TTC23L, PPM1H, SCN1A, CEBPZ, KDM2A, APOA1, STRN, LINC02410, CCNJ, MICU2, FBL, ZBTB24, GCN1, KBTBD4, AL691403.2, H4C16, MIR3912, KMT2A, ADGRL1-AS1, NDFIP2-AS1, ENSG00000264545,
LMO7, KPNA7, RETREG2, PPAN-P2RY11, TMEM86A, RHOA, DIMT1, HEATR5A-DT, FAF2, PCNX4-DT, WWTR1, MIR4470, ENSG00000234688, SUN2, LINC01012, MIR5588, AGPS, SLC38A6, ENSG00000243024, ENSG00000228175, INHBE, AC013546.1, MRPS15, PATZ1, AC111182.1,
HPCAL1, MAP3K8, HACE1, PHF7, EHD4, SUB1, POLR2J4, JSRP1, PELO, ENSG00000254233, CHMP4B, NCOR2, DOP1B, TAFA5, GPHRA, CITED2, PHIP, EPHX2, SRRM2, VIRMA, NRP1, STK32C, RPS6KB2, HMGXB3, ATP13A1,
CHDH, ENSG00000271119, PHF10, DCP1B, SLC37A2, ITFG2-AS1, RNF114, ENSG00000279322, MIR7973-1, ENSG00000261220, NAA80, RAB20, Z93930.3, LMNA, TXNRD2, MPDU1-AS1, RNY4P10, UBE2V2, SMARCC2, MAZ, CLHC1, ENSG00000280151, INO80C, LINC02453, TNS4,
SRBD1, ENSG00000231113, OGA, SHH, GADD45B, ZNG1F, AC012358.3, TRAPPC8, ZBTB44-DT, RILP, EXOSC3, TOMM40, TIMM29, METTL23, TUBB2A, PCBP2, DROSHA, HNRNPD, ACE2-DT, ENSG00000228903, SERTAD1, STX18-AS1, SNORA48, RND1, HIF1AN,
TAS1R1, LINC00620, SEC22B, BIRC2, ARHGEF17, F2, ANKRD12, PIGL, MLF2, MIR1302-3, XYLB, TM4SF5, CTU2, ENSG00000232334, YTHDC1, RNF141, BLOC1S6, SMAD1, SEC14L1, CTSB, MDM4, TSFM, CHP1, POR, LOC645967,
MIR3190, MET, TMEM248, PTPRZ1, RAG1, STAT3, B4GALT4, ANKS3, TF, ZNF503, CACUL1, NRAS, VAMP1, L3MBTL2, ACSL5, FKBP2, ZHX2, SLC60A2, AL592402.1, OTULIN, AIFM2, ANKRD23, OR7E14P, COA6-AS1, ESF1,
MAPK6-DT, DPP8, CROCCP2, MMP15, RRP1, NARF, AL031665.2, PLEKHA8, PIGG, CIAO2B, WAC, GRIN3B, CBX5, LEMD3, GOLGA8B, BARD1, EIF3J, ASB1, SLC7A7, RRP1B, GCKR, AC020978.4, CKAP5, C2, TMEM9B,
BPTF, ACTL6B, SEZ6L2, KAZALD1, FOXD3-AS1, ZNF232, ATPSCKMT, CABLES1, MYLIP, TNS2, TMEM41B, MYO7A, MBTPS1, ENO2, ATR, CTNND1, ENSG00000250678, GARS1, PROCR, RBM33-DT, SUGT1, HERC4, WASHC5, FTSJ3, WDR45B,
PTGES3, MICU3, ENSG00000196605, AHR, FAAP100, UICLM, MLEC, RGS5, C11orf58, TMEM216, ENSG00000230530, SOX18, TPH2, MYORG, SERPINA7, LANCL2, RRP15, AOX1, USP38-DT, BIRC5, CTNS, TMEM144, ENSG00000264527, PKM, ZNF91,
ENSG00000204685, RELA, ZBED5, RNU6-728P, EXOSC9, LINC01101, DCAF11, GGA1, BMP8A, CASKIN2, TAF1D, SEMA4C, BAIAP2-DT, BCAP29, RCN2, RNF7, AC048341.2, TBX6, SDC2, HSPH1, HPR, FUBP1, SELENBP1, SMCHD1, AC116025.2,
EDA, ACSL6-AS1, HSF2, ENSG00000279306, VPS16, CLN6, POLR2J3-UPK3BL2, AC009269.5, OSGEP, ZNF770, ARAP1, PPP3CA-DT, PRODH2, KRT7-AS, ZNF827, AC068473.5, SHROOM1, RPL13A, URI1, STARD7, ZNF644, RSBN1, AC002470.1, SRRD, FBXO22,
NAGPA, MIEF2, NPAS2, BRD9, LFNG, PIK3R3, HNRNPR, MRPL53, RPL21, ENSG00000278773, LTAP1, TPRG1L, SCP2, ZNF721, SESN1, CCDC192, U2SURP, NEURL2, PPL, LTB4R2, RBP4, SNORD55, ELF1, CCZ1B, ENSG00000267340,
PSMC2, AC073508.3, NOL11, TMEM127, ENSG00000277112, ABRAXAS2, PRCP, FBXL12, AL513320.1, IDH1, YTHDF1, CPAMD8, GPHN, IPO5, PCDH9, AURKAIP1, YTHDF2, C17orf67, ACP2, SHF, LINC01820, CUL9, VILL, TNPO2, PAIP2,
MKKS, C2orf15, SEC11A, AGMAT, SMC3, AC021016.3, HMGB1, THAP7-AS1, AC010504.1, COBLL1, ASS1, ENSG00000239523, WDR31, LRRC1, AC100835.1, CDC25C, PHLDA3, ARHGEF2, AC005332.1, DTWD1, DNPEP, MST1, RPL23AP82, CLK3, RO60,
ACTR3C, NPAT, ENSG00000261575, RBM14-RBM4, RRP8, FBXO5, ACOX2, SCNN1A, TET1, NELFCD, ENSG00000261147, HSP90B1, MGAT1, MAPDA, RNF149, EIF4EBP2, ENO1, AC133919.2, ENSG00000272172, THOC6, IPMK, LRCH3, TACO1, SLC22A11, ENSG00000236008,
SEPTIN1, IMPDH2, ALOXE3, CATSPER2P1, NUFIP1, AKT1S1, LMBR1, TTC23L-AS1, SIRT1, BUB3, TXNDC9, LINC01833, VSIG10, UBE2D2, TCP11L1, RBM23, AC015802.4, ARIH1, IDH3A, PICALM, LINC02259, ZDHHC14, PGC, TGFBR3, RAB3GAP2,
COX6A1P6, ENSG00000277809, ENSG00000279613, ARFIP2, KIF2A, ENSG00000268870, VASN, ENSG00000261886, GTF3C3, RPL34P29, PXN-AS1, AC008750.5, SLC25A3, UQCRH, ENSG00000273654, AC080013.5, ZNF326, ZNF862, ZNHIT1, MCCC1, CDCA2, SUGP1, SVBP, ID1, UAP1,
ENSG00000236514, CKS2, ORMDL3, SNX30-DT, NDE1, DLEU2, MBD2, CD274, OLFM1, CCNDBP1, RPL32, B3GALNT2, UBB, AP003306.1, EIF1B, GRAMD1C, UBR3, GTF2IP12, RORC, ENSG00000279259, AC067930.1, ENSG00000226864, LINC02614, LOC100506235, FOXD1,
ENSG00000264630, ENSG00000273066, PPIA, SREBF2, AC118553.1, HNRNPH3, TMEM167B, ACTG1, ENSG00000237601, CENPA, ARL5B, ESYT1, ZNF394, KCNIP2-AS1, ENSG00000256646, AL390294.1, RRP36, HELQ, MIF4GD-DT, ZBED8, RNF10, MTIF2, NSD3, C11orf98, EIF5B,
NFKBIA, JARID2, HK1, ENSG00000237753, ENSG00000260281, MED22, PSMF1, ENSG00000267140, PYGL, PIWIL2, AMBP, SLC18B1, TBC1D13, TGIF2, ETV2, EFHD1, ENSG00000253720, POLD3, TSEN15, AL160313.1, ENSG00000279799, MIR4515, APOL1, DPP3, YBEY,
SLC25A35, ECHDC2, CRIM1-DT, ATXN1, LOC102723324, MIR3188, ZFAS1, POLR3E, MIR5787, RUSF1-DT, ENSG00000258186, POLR1G, ISL2, MYO18A, KBTBD6-DT, FA2H, RN7SL2, ISLR2, SLC35D2, TACC3, CREB3L4, MLST8, ZNF664, AC025048.1, LRRC27,
MZT2A, CBS, NPPB, B3GNT3, NUTM1, PIAS4, DOT1L, ANAPC11, LRRC75B, EIF3E, HSD17B12, EI24, PSMA7, TM9SF3, PDE7A, AMMECR1L, AP4M1, TOP3A, BZW1-AS1, PAM16, DNAJB4, AC233992.3, CPS1-IT1, MMACHC, LINC01293,
EEFSEC, POLE3, NBAS, AC009961.1, ENSG00000266575, TMED5, ENSG00000278144, CHRNB2, UGT2B11, PSAT1, PRPF3, AC008686.1, MED7, ENSG00000269476, HPX, LNCATV, ERMARD, TFRC, SCARNA2, MTERF4, ATP5PF, BTBD1, TJP3, TIMELESS, PIAS1,
ATP2C1, BTBD19, MALAT1, SRP72, SFXN4, HIRIP3, LEMD2, MAML1, COA3, RNA5SP397, ENSG00000242797, TEX10, ANKMY1, HLCS, INKA2-AS1, ECI2-DT, ID2-AS1, MEX3D, VARS1, QKI, FRA10AC1, NDUFS7, GRM1, SHISA5, ELP2,
ABCA5, MIR17HG, SLCO2B1, ENSG00000229303, AHCY, FAM186A, ENSG00000256632, PGBD4, AUTS2, TONSL, KCTD9, TIMM50, DCP1A, SPIN3, ENSG00000187534, MDC1, NIPBL, EIF2AK1, TMEM203, UTRN, PRPF18, KDM3A, CPB2, ENSG00000281938, LRRC28,
SEPTIN12, NME1, DCTN5, ABHD16A, ABHD2, MRM2, ICE2, TBC1D17, HSF2BP, TBC1D22A, AL356310.1, ENSG00000260498, AC012306.2, FSCN1, SCAF11, RASSF5, EPS8L2, ENSG00000260914, SPON2, PTCH1, AC138512.1, EXOC3L1, TTC19, SLC7A5, CCT3,
FUCA2, ENSG00000234350, ZNRF3, GGACT, ENSG00000280277, USP7, RHEX, TM4SF1-AS1, EFNA3, ENSG00000272384, ZGRF1, CCDC12, ENSG00000152926, LACTB2, CARD19, IPPK, LIMK1, KIF1B, LSR, EXOSC6, SRSF5, MORN1, NPDC1, AC084018.1, TTC38,
EVA1A, SNX14, ZC3H18, SH2D5, FAM114A2, EPCAM, ZNF252P, STARD3, CENPX, NKTR, AL008718.2, G6PC3, TXNIP, CYCS, LOC124906194, USP13, FANCB, AC005280.1, PRTG, ARG2, SCAMP1, SPOCK2, COQ6, ENSG00000232104, PAXBP1,
SLC12A4, CLOCK, BUD13-DT, MAP3K9, HMGN4, RPL38, ENSG00000268744, FBXO25, DDX5, SNX7, NXN, NDC1, FBXO34, RETSAT, ALG10B, ERCC4, ANXA9, HSD17B2, ENSG00000273155, EIF5A2, CYP4F12, DMAP1, ALG1, AC099343.2, TMEM222,
CRIM1, PAM, MRPL52, CHD6, PIGO, ISCA1, TMEM220-AS1, TGILR, ARID2, ARL4A, ACOX3, NGEF, UBE2Z, UBXN7, CNEP1R1, ENSG00000262294, MAP4K5, CUEDC1, TTC36-AS1, SECISBP2L, STK40, EEF2K, PPT2-EGFL8, PGAM5, RPL7A,
FANCI, EEF1AKMT1, ZNF799, ISM1, LOC105370777, ERI2, AL359711.2, FSD1, CCDC7, CABLES2, SAXO1, CCDC6, GRAMD2B, RPL9P14, G3BP2, TXNDC15, RANBP3-DT, CA5A, LOC644169, TPRA1, M6PR, ENSG00000257878, MFSD11, ENSG00000249673, IST1
